# lateral lingual swelling mesenchyme

Organism: Mus musculus
Source: Alliance of Genome Resources curated wild-type expression
Aspect: anatomical structure

Genes expressed here (4):
- Bmp4 (bone morphogenetic protein 4): (TS18, RNA in situ) PMID:10330496
- Capn6 (calpain 6): (TS19, RNA in situ) PMID:10559499
- Fgf8 (fibroblast growth factor 8): (TS18, RNA in situ) PMID:10330496
- Tnfrsf19 (tumor necrosis factor receptor superfamily, member 19): (TS20, RNA in situ) PMID:12972005

Identifier: EMAPA:17191
Parent terms: is a lingual swelling mesenchyme; part of lateral lingual swelling
